Microcephaly
Homo sapiens, Comparative Toxicogenomics Database

Identifier: MESH:D008831

Marker or mechanism genes (31):
- TSEN34 (tRNA splicing endonuclease subunit 34): PMID 18711368
- PQBP1 (polyglutamine binding protein 1): PMID 14634649, 15024694, 16740914
- TSEN2 (tRNA splicing endonuclease subunit 2): PMID 18711368
- FOXG1 (forkhead box G1): PMID 18627055
- H4C3 (H4 clustered histone 3): PMID 28920961
- MIR17HG (miR-17-92a-1 cluster host gene): PMID 21892160
- ORC1 (origin recognition complex subunit 1): PMID 21358633
- DNM1L (dynamin 1L): PMID 17460227
- BUB1B (BUB1 mitotic checkpoint serine/threonine kinase B): PMID 15475955
- KIFBP (kinesin family binding protein): PMID 15883926
- DYNC1H1 (dynein cytoplasmic 1 heavy chain 1): PMID 23603762
- PLK4 (polo like kinase 4): PMID 25344692
- TSEN54 (tRNA splicing endonuclease subunit 54): PMID 18711368
- TCF4 (transcription factor 4): PMID 18728071
- ERCC6 (ERCC excision repair 6, chromatin remodeling factor): PMID 10739753, 18628313
- MFSD2A (MFSD2 lysolipid transporter A, lysophospholipid): PMID 26005865, 26005868
- SLC2A1 (solute carrier family 2 member 1): PMID 10980529, 9462754
- ZC4H2 (zinc finger C4H2-type containing): PMID 26056227
- DNMT3A (DNA methyltransferase 3 alpha): PMID 30478443
- PNKP (polynucleotide kinase 3'-phosphatase): PMID 20118933
- WDR62 (WD repeat domain 62): PMID 20890278, 20890279
- CASK (calcium/calmodulin dependent serine protein kinase): PMID 19165920
- TBCD (tubulin folding cofactor D): PMID 27666370, 27666374
- DONSON (DNA replication fork stabilization factor DONSON): PMID 28191891
- CEP63 (centrosomal protein 63): PMID 21983783
- STAMBP (STAM binding protein): PMID 23542699
- TRAIP (TRAF interacting protein): PMID 26595769
- KIF2A (kinesin family member 2A): PMID 23603762
- KIF5C (kinesin family member 5C): PMID 23603762
- TUBG1 (tubulin gamma 1): PMID 23603762
- SIN3A (SIN3 transcription regulator family member A): PMID 27399968
